formate dehydrogenase (NAD+) activity
Candida tropicalis MYA-3404, Gene Ontology annotations

Catalysis of the reaction: formate + NAD+ = CO2 + NADH.

Identifier: GO:0008863
Parent terms: is a oxidoreductase activity, acting on CH or CH2 groups, NAD or NADP as acceptor
Aspect: molecular function
Evidence codes: IEA electronic annotation

Genes annotated directly (2):
- CTRG_00534 (formate dehydrogenase): enables, IEA
- FDH1 (formate dehydrogenase (NAD+)): enables, IEA
